# OPRM1

Organism: Homo sapiens
Source: miEAA, miRTarBase mature

microRNAs (21):
hsa-miR-134-5p hsa-miR-6873-3p hsa-miR-627-3p hsa-miR-4652-3p hsa-miR-107 hsa-miR-6833-3p hsa-miR-3685 hsa-miR-3124-3p hsa-miR-202-5p hsa-miR-564 hsa-miR-6817-3p hsa-miR-4768-5p hsa-miR-7110-3p hsa-miR-6845-3p hsa-miR-3927-5p hsa-miR-103a-3p hsa-miR-337-3p hsa-miR-384 hsa-miR-16-5p hsa-miR-6809-3p hsa-miR-4743-3p
